# testosterone 6-beta-hydroxylase activity

Organism: Xenopus tropicalis
Source: Gene Ontology annotations
Aspect: molecular function
Evidence codes: IEA electronic annotation

Catalysis of the reaction: O2 + reduced [NADPH--hemoprotein reductase] + testosterone = 6beta,17beta-dihydroxyandrost-4-en-3-one + H+ + H2O + oxidized [NADPH--hemoprotein reductase].

Genes annotated directly (1):
- cyp1d1 (cytochrome P450 family 1 subfamily D polypeptide 1): enables, IEA

Identifier: GO:0050649
Synonyms: testosterone 6b-hydroxylase activity
Parent terms: is a steroid hydroxylase activity
